positive regulation of protein localization to cell cortex
Mus musculus, Gene Ontology annotations

Any process that activates or increases the frequency, rate or extent of protein localization to cell cortex.

Identifier: GO:1904778
Synonyms: positive regulation of protein localisation to cell cortex; up regulation of protein localisation to cell cortex; up regulation of protein localization to cell cortex; up-regulation of protein localisation to cell cortex; up-regulation of protein localization to cell cortex; upregulation of protein localisation to cell cortex
Parent terms: is a positive regulation of protein localization to cell periphery; is a regulation of protein localization to cell cortex
Regulates: positively regulates protein localization to cell cortex
Child terms with annotated genes: positive regulation of protein localization to actin cortical patch (1)
Aspect: biological process
Evidence codes: IEA electronic annotation; ISO sequence orthology; ISS sequence or structural similarity

Genes annotated directly (1):
- Epb41 (erythrocyte membrane protein band 4.1): involved in, ISS; ISO

Genes annotated directly: involved in, ISS; IEA; ISO (4):
Epb41l2, Gnai1, Gpsm2, Numa1

Further genes annotated to more specific terms (1):
Ppp1r9b
